Set: ficolin3
Species: Homo sapiens
Database: Harmonizome dataset GeneRIF Biological Term Annotations
Set type: biological term
Association: gene-biological term associations from literature-supported statements describing functions of genes
Measurement: association by literature curation

Genes (9):
- C3 (complement C3)
- C4A (complement C4A (Chido/Rodgers blood group))
- C4B (complement C4B (Chido/Rodgers blood group))
- FCN2 (ficolin 2)
- FCN3 (ficolin 3)
- MASP1 (MBL associated serine protease 1)
- MASP2 (MBL associated serine protease 2)
- SERPINF1 (serpin family F member 1)
- VEGFA (vascular endothelial growth factor A)
